Gene list: Severe generalized recessive dystrophic epidermolysis bullosa
Species: Homo sapiens
Database: Enrichr library Rare Diseases AutoRIF ARCHS4 Predictions
Set type: genes associated with a disease
Resource: https://amp.pharm.mssm.edu/geneshot/

Genes (200):
BNC1, CAPN2, ANXA8L1, MYO1B, ECE1, CHPF2, LPCAT2, RAET1G, SH3PXD2A, COL16A1, SEMA4B, KIF13A, CD109, DSC2, AREG, FN1, FLNB, GJB2, PTPN14, PRNP, LAMP1, KLK7, LAMB1, CAPN1, KLF5,
MICALL1, LAD1, KCTD11, NDST1, TGFBR2, SLC9A1, KRT5, GALNT3, TACSTD2, TNS4, GALNT2, ACTN1, JAG1, SACK1G, PTHLH, S100A16, SHC1, ITGA6, TMEM63B, FERMT1, SFN, SLK, CLCA2, KRT6A, DSP,
CWH43, TENM2, HAS3, SEC61A1, FOSL2, OSMR, RRBP1, C1orf116, PERP, BMP1, LIMA1, KLK5, FGFBP1, CKAP4, CAV1, CD151, FLNA, PTGFRN, IFNWP19, CLDN1, NT5E, TINAGL1, MYH9, NECTIN1, IFFO2,
SLC38A2, ITGB1, EPHA2, IVL, S100A14, JUP, ITGB6, GPC1, ITGB4, PTPRK, MINK1, PLCH2, CAPNS2, CERS3, TMBIM1, TBC1D2, KRT14, CDH13, THSD4, SERINC2, NRG1, ITGA5, IGFL3, LAMA3, ITGA3,
CRIM1, SH2D5, PNLIPRP3, LGALS7, SEMA3C, SEMA3F, ACTN4, COL17A1, MRC2, ANXA8, MAP3K6, ALS2CL, AJUBA, TGFA, TGFBI, SERPINB13, SDC1, C22orf23, KRT75, LAMC2, ABCA12, SLC12A4, GJB5, PKP3, ENTPD7,
TRIM29, AHNAK2, FBLIM1, CALML3, ARSI, SNX33, FZD6, TPM4, MYOF, MYO1E, AMIGO2, MMP14, EXT2, CAST, ITGA2, CCDC9B, LAMC1, KRT6B, ITPR3, CNOT12, IRF6, BCAR3, F3, GNG12, ADAM9,
SERPINB5, ADGRF4, DUSP7, PKP1, FSTL3, FRMD6, DCBLD1, KRT6C, EXT1, CDH3, NFE2L1, LYPD3, PLXNA1, ADAM15, LTBP2, LAMB3, KRT16, MMP10, HR, SACK1B, KIRREL1, HEPHL1, CLTB, IRX4, ZDHHC5,
EPGN, EHD2, RAB11FIP5, GPR87, BCL9L, TP63, AMOTL1, LRP10, HTRA1, TNFRSF12A, KRT17, FAT2, PXN, CPA4, ARTN, DSG3, RARG, DSC3, SMTN, GJB4, GJB3, CLMP, COL7A1, NIBAN2, IL20RB
